Coelognathus radiatus: curated Gene Ontology annotations
Source: UniProt-GOA
Evidence codes: EXP inferred from experiment

extracellular region (cellular component, GO:0005576)
- P83490 (Alpha-colubritoxin): located in, EXP PMID:14708577
